Organism: Homo sapiens
Source: Enrichr library lncHUB lncRNA Co-Expression
Set type: genes whose expression correlates most with the named gene across public RNA-seq samples
Resource: https://amp.pharm.mssm.edu/lnchub/

Genes (100):
- ACSM2B (acyl-CoA synthetase medium chain family member 2B)
- CLCN5 (Cl-/H+ antiporter 5)
- PLCL1 (phospholipase C like 1 (inactive))
- SLC7A13 (solute carrier family 7 member 13)
- EMCN (endomucin)
- SLC17A1 (solute carrier family 17 member 1)
- HAO2 (hydroxyacid oxidase 2)
- FXYD2 (FXYD domain containing ion transport regulator 2)
- SLC13A3 (solute carrier family 13 member 3)
- CRYZ (crystallin zeta)
- SLC34A3 (solute carrier family 34 member 3)
- SLC7A9 (solute carrier family 7 member 9)
- RNF212B (ring finger protein 212B)
- PTH1R (parathyroid hormone 1 receptor)
- KCNJ1 (potassium inwardly rectifying channel subfamily J member 1)
- CYS1 (cystin 1)
- PAQR5 (progestin and adipoQ receptor family member 5)
- AGXT2 (alanine--glyoxylate aminotransferase 2)
- SLC5A12 (solute carrier family 5 member 12)
- TMEM52B (transmembrane protein 52B)
- CDH16 (cadherin 16)
- SLC22A8 (solute carrier family 22 member 8)
- FMO1 (flavin containing dimethylaniline monoxygenase 1)
- GATM (glycine amidinotransferase)
- ARHGAP24 (Rho GTPase activating protein 24)
- SLC12A3 (solute carrier family 12 member 3)
- TMEM174 (transmembrane protein 174)
- SLC5A10 (solute carrier family 5 member 10)
- SLC22A2 (solute carrier family 22 member 2)
- NPHS1 (NPHS1 adhesion molecule, nephrin)
- SUCLG1 (succinate-CoA ligase GDP/ADP-forming subunit alpha)
- SLC36A2 (solute carrier family 36 member 2)
- KL (klotho)
- AXDND1 (axonemal dynein light chain domain containing 1)
- PDZK1 (PDZ domain containing 1)
- CMBL (carboxymethylenebutenolidase homolog)
- RAB11FIP3 (RAB11 family interacting protein 3)
- BHMT (betaine--homocysteine S-methyltransferase)
- OVCH2 (ovochymase 2)
- ABHD14A-ACY1 (ABHD14A-ACY1 readthrough)
- SLC22A12 (solute carrier family 22 member 12)
- GLYAT (glycine-N-acyltransferase)
- SLC22A6 (solute carrier family 22 member 6)
- FAM151A (family with sequence similarity 151 member A)
- SLC6A13 (solute carrier family 6 member 13)
- XPNPEP2 (X-prolyl aminopeptidase 2)
- AK4 (adenylate kinase 4)
- NPR3 (natriuretic peptide receptor 3)
- ACADM (acyl-CoA dehydrogenase medium chain)
- ACOT11 (acyl-CoA thioesterase 11)
- NOX4 (NADPH oxidase 4)
- PTGER3 (prostaglandin E receptor 3)
- ALDH6A1 (aldehyde dehydrogenase 6 family member A1)
- CASR (calcium sensing receptor)
- NAT8 (N-acetyltransferase 8 (putative))
- GIPC2 (GIPC PDZ domain containing family member 2)
- ACY1 (aminoacylase 1)
- STARD8 (StAR related lipid transfer domain containing 8)
- UGT2B7 (UDP glucuronosyltransferase family 2 member B7)
- NPHS2 (NPHS2 stomatin family member, podocin)
- SMIM24 (small integral membrane protein 24)
- BKGD (beta-keto-L-gulonate decarboxylase)
- CTXN3 (cortexin 3)
- DAB2 (DAB adaptor protein 2)
- HOGA1 (4-hydroxy-2-oxoglutarate aldolase 1)
- RBP5 (retinol binding protein 5)
- BHMT2 (betaine--homocysteine S-methyltransferase 2)
- SLC16A9 (solute carrier family 16 member 9)
- TINAG (tubulointerstitial nephritis antigen)
- TMEM72 (transmembrane protein 72)
- CLTRN (collectrin, amino acid transport regulator)
- GLYATL1 (glycine-N-acyltransferase like 1)
- PCK1 (phosphoenolpyruvate carboxykinase 1)
- RAB11FIP5 (RAB11 family interacting protein 5)
- SLC6A19 (solute carrier family 6 member 19)
- PEPD (peptidase D)
- SLC3A1 (solute carrier family 3 member 1)
- WDR72 (WD repeat domain 72)
- HOXD8 (homeobox D8)
- FXYD6-FXYD2 (FXYD6-FXYD2 readthrough)
- SLC34A1 (solute carrier family 34 member 1)
- CRYL1 (crystallin lambda 1)
- CUBN (cubilin)
- BBOX1 (gamma-butyrobetaine hydroxylase 1)
- TMEM207 (transmembrane protein 207)
- DMGDH (dimethylglycine dehydrogenase)
- PRKAA2 (protein kinase AMP-activated catalytic subunit alpha 2)
- SLC22A11 (solute carrier family 22 member 11)
- AGMAT (agmatinase (putative))
- MIOX (myo-inositol oxygenase)
- SLC16A4 (solute carrier family 16 member 4)
- PREPL (prolyl endopeptidase like)
- ENPEP (glutamyl aminopeptidase)
- CYFIP2 (cytoplasmic FMR1 interacting protein 2)
- SLC16A12 (solute carrier family 16 member 12)
- KIAA1191 (KIAA1191)
- EMX1 (empty spiracles homeobox 1)
- MSRA (methionine sulfoxide reductase A)
- PBLD (phenazine biosynthesis like protein domain containing)
- SLC22A13 (solute carrier family 22 member 13)

Gene list: LINC01788
